Compound: SCOPOLETIN
Species: Homo sapiens
Database: Probes & Drugs

Targets (26):
- ACHE (acetylcholinesterase (Yt blood group)): biochemical pActivity 4.45
- AKR1B1 (aldo-keto reductase family 1 member B): biochemical pActivity 4.13
- ALDH1A1 (aldehyde dehydrogenase 1 family member A1): biochemical pActivity 5.45
- ALOX15 (arachidonate 15-lipoxygenase): cellular pActivity 4.78
- CA1 (carbonic anhydrase 1): biochemical pActivity 4.98
- CA12 (carbonic anhydrase 12): biochemical pActivity 5.39
- CA13 (carbonic anhydrase 13): biochemical pActivity 4.75
- CA7 (carbonic anhydrase 7): biochemical pActivity 5.06
- CA9 (carbonic anhydrase 9): biochemical pActivity 6.02
- CASP1 (caspase 1): biochemical pActivity 5.4
- CASP7 (caspase 7): biochemical pActivity 5.4
- CYP1A2 (cytochrome P450 family 1 subfamily A member 2): biochemical pActivity 5.3
- ERAP1 (endoplasmic reticulum aminopeptidase 1): biochemical pActivity 5.24
- GAA (alpha glucosidase): biochemical pActivity 4.45
- GFER (growth factor, augmenter of liver regeneration): biochemical pActivity 5.36
- GLA (galactosidase alpha): biochemical pActivity 4.45
- HIF1A (hypoxia inducible factor 1 subunit alpha): biochemical pActivity 4.9
- HPGD (15-hydroxyprostaglandin dehydrogenase): biochemical pActivity 4.9
- HSD17B10 (hydroxysteroid 17-beta dehydrogenase 10): biochemical pActivity 5.25
- IMPA1 (inositol monophosphatase 1): biochemical pActivity 4.97
- KDM4E (lysine demethylase 4E): biochemical pActivity 5.38
- KMT2A (lysine methyltransferase 2A): biochemical pActivity 5.4
- LEF: biochemical pActivity 5.55
- MCL1 (MCL1 apoptosis regulator, BCL2 family member): biochemical pActivity 4.76
- MEN1 (menin 1): biochemical pActivity 5.4
- RECQL (RecQ like helicase): biochemical pActivity 4.5
